GO term: RNA polymerase complex
Species: Nakaseomyces glabratus CBS 138
Database: Gene Ontology annotations
Description: Any complex that possesses RNA polymerase activity; generally comprises a catalytic subunit and one or more additional subunits.
Identifier: GO:0030880
Synonyms: multisubunit RNA polymerase
Parent terms: is a transferase complex, transferring phosphorus-containing groups; is a intracellular protein-containing complex
Child terms with annotated genes: DNA-directed RNA polymerase complex (9)
Aspect: cellular component
Evidence codes: IEA electronic annotation

Genes annotated directly (2):
- CAGL0I04400g: part of, IEA
- CAGL0G06974g: part of, IEA

Further genes annotated to more specific terms (9):
ANC1, CAGL0A03168g, CAGL0F07381g, CAGL0H08415g, CAGL0I07799g, CAGL0J07106g, CAGL0L00297g, CAGL0M03993g, NUC1
